# leukodystrophy and acquired microcephaly with or without dystonia;

Organism: Homo sapiens
Source: GenCC gene-disease validity submissions

Genes (1):
- PLEKHG2 (pleckstrin homology and RhoGEF domain containing G2): limited (autosomal recessive, Ambry Genetics); limited (autosomal recessive, Illumina) PMID:26573021; strong (autosomal recessive, Labcorp Genetics (formerly Invitae)) PMID:25363768 PMID:26539891; moderate (autosomal recessive, PanelApp Australia) PMID:26573021

Identifier: MONDO:0014766
